Organism: Homo sapiens
Source: KEA3, Cheng.PPI library
Content: binding partners compiled by Cheng and colleagues

Interacting proteins (15):
ARAF, CCNB1, CDK1, CEP126, DLG1, E2F4, GPRASP1, GPS2, H2AX, LNX1, MBP, RAF1, TP53, TRIM37, VOPP1

Kinase: PBK (PDZ binding kinase)
